Organism: Homo sapiens
Source: Harmonizome dataset Allen Brain Atlas Adult Human Brain Tissue Gene Expression Profiles
Set type: tissue
Association: gene-tissue associations by differential expression of gene across tissues
Measurement: gene expression by microarray

High expression (1471):
GLI3, ZNF732, EDN1, HEY1, REM2, GPR52, PRR23B, OTOF, LOC100130264, RNF44, TLNRD1, ZNF467, SLITRK2, RHPN1, NPR1, CYP1B1-AS1, LRRC10B, TNFSF13, HRH2, LOC729683, CACNA1H, PRB4, CCDC150, LINC00319, KCNH4,
GPAT2, PRLHR, ELMOD1, NPY5R, CNFN, TECTA, JADE3, SOWAHA, CCDC196, SHISA7, ACTN3, C22orf31, KIRREL2, DUSP8, ST8SIA3, HTR1D, CAP1, MMP28, MYCL, DBF4, GPR155, TEF, DACT2, GHRLOS, LRRC56,
MRPL35, DYRK1B, CCL16, ADRA2C, WFDC2, MAPK1, SLMAP, PDE7B, TTC22, ENTPD3, TMEM131L, PPP2R2B, EXO1, NCEH1, OR1E1, TEKT5, TFAP2C, TK1, C2CD2L, TRIM49, CORO2B, REXO1, ZC3HAV1L, TBC1D10A, PDZD2,
CHST15, ANGEL2, JCAD, PACS1, EPHB1, GUCY1A1, CCDC78, CFAP107, ZMAT2, CPLX2, ANHX, PPP1R7, H1-9P, KCNK2, OR1F2P, DIAPH2, DCTN1-AS1, SFN, RHPN1-AS1, CACNG4, DRD1, CHMP3, MRGPRD, DLX6, FBLN1,
FOXP1, IVNS1ABP, WNT2B, LRPAP1, DGKH, SLC38A6, TMEM252, KRTDAP, METTL9, UBR7, RLBP1, TAS2R1, MARK2, APOC2, PTPN7, LINC00482, UGT2B15, PDE1B, KCNJ5-AS1, ADAMTS3, LIMD2, MERTK, WDR86-AS1, ADAD2, RASD2,
ATP2B1, PLEK, ANKRD33B, LOC442113, FAS, NBPF22P, TMEM86B, OR2G6, ACTR3C, MYB, ZXDA, ABHD17C, CTXN1, NT5C3B, WNT6, ANO3, GP1BB, PLCB2, YARS1, MACROD2, PMEPA1, RGS20, DCLK3, FGD1, LINGO3,
HMX2, TCP10L3, BATF, PDE10A, KREMEN1, CORT, ANAPC1, LTB4R, TRMT61A, MARCHF10, PCDHB3, SH3RF2, OBSCN-AS1, GNG7, VPREB1, RGS9, GPR139, RASL10B, PIANP, LOC400684, FBXO46, TPBG, FAM133B, ADAMTSL4, BAIAP2,
TMEM44, SOFU1, LINC01551, DGKI, LINC00687, YPEL1, TDRD12, ABLIM2, GSTM2P1, KCNAB1, TRIML2, INHBA, RAP1GAP, F12, NIPAL1, DBP, NOS1, GPR6, ADCY5, RYR3, KPRP, CDK17, CYP1B1, RCN1, CIMAP2,
LOC100130856, SMARCD1, PDP1, AUTS2, KCTD1, TBC1D10C, ADORA2A, WNT8A, PALM, ARPP19, NCAN, MCM3, RFPL3S, DGKB, IGF2BP3, CA12, CEBPA, RGS7BP, NSG2, NEU3, LRRC39, STRIP2, STRN, RYR2, MAPK4,
IL17RA, HNF1B, GNAL, PTF1A, HTR4, ZNF615, GINS3, EML1, ESRP2, REEP6, MIEN1, ADRA2B, RASGRP2, BCR, CARNMT1, ARPP21, SMAD3, HSPBP1, GPR88, TOMM70, SLC34A2, IGFBPL1, COCH, KRTAP10-8, ATP1B4,
CDIN1, HASPIN, RGS14, H6PD, FAT3, LOC100294033, SH2D5, EVPL, PPP1R1B, NAP1L1, CD226, PDYN, NOB1, ATP13A3, TCAF1, CLVS1, CCDC47, CCDC88C, PPP1R1A, SSBP4, CRIPT, LINC00239, SEZ6, PPP1R3C, SBSN,
LARGE2, CACNG1, ACR, ACTN1, TLE1, CRB3, GSTM1, DRD2, HTR6, GPAM, THBS1, PPP1R9A, GMEB2, LOC283701, TMEM158, CARM1, PAPLN, RAB11FIP2, RIPPLY3, GPR27, NR1I3, ME3, LINC00479, LAMP5, PHC1,
ECPAS, B3GALT5-AS1, PPP3CA, CACNA2D4, ULK1, POLR1G, GNAO1, CD52, PAK4, AP5S1, RPA4, ACVR1C, KAAG1, PSPN, CALCOCO1, MSH3, C6orf141, ARPC3, PPP1R16B, TMEM45A, GIP, TMEM272, ZNF362, ATXN1L, UPB1,
DKK3, SYNDIG1L, CHRNA9, FBXO3, PGAP3, SEMA4B, JAKMIP1, RITA1, MAGEA8, WDR17, MN1, ANKS1B, METTL8, CCDC39, ASB16-AS1, SIK3, FTCD, SLK, GTF2H5, ADAMTS19, TESC, LINC00158, GAPDHS, ZFP69B, SLC25A23,
KIRREL3, AKNA, C2orf81, DDX54, CEBPB, LPL, TMEM72, PWWP2B, SPEG, RPS6KA5, DOCK3, FOXE1, LRP3, RCOR2, FAM171A1, DUSP7, CREM, HSPB9, DCX, CMKLR2, KCNK7, PASK, PENK, TEX15, SLC32A1,
FZD2, GSTM5, MXRA7, MYADML, C22orf15, C8orf48, KHSRP, HPCA, DLX5, KCNJ1, POLR3B, PCNT, LTBP2, VLDLR-AS1, SIPA1L1, TATDN2, ONECUT3, HHIPL1, KRT7, PROX2, BATF3, ANO2, LOC100131532, EIF4BP3, TMEM131,
OR10G2, TBC1D28, ACTR3B, KMT2D, LOC441455, FBXL16, GPR15LG, ACTR3BP2, POLR2A, APOC4, ATXN3L, DNAH17, KRTAP5-6, PPM1M, PRR34, NFATC2, ATXN7L2, PLA2G4F, PPP6R1, SMPD3, TERT, FBXL21P, ERLIN1, ZSWIM6, SLC67A1-AS,
SPRY1, NQO1, SLC36A2, NLGN2, ICMT-DT, RIC8B, PLB1, CASP2, C11orf42, SLC30A1, ENTPD7, DNAH6, SELE, CIBAR1P2, LRRC4B, ADCY3, FOXO1, ZSCAN5B, HNF1A, TBC1D26, PTPN5, PRODH2, SORBS1, PCP4L1, PRDM16-DT,
SCGB1C1, RRP7A, KL, ZNF703, SPEM1, DDIT4L, ANKRD40CL, BRD3OS, TREX1, ZNF469, KRTAP10-6, USP2, INPP5A, NUCB2, ONECUT2, LOC643923, LOC100289290, MOS, AGAP2, CT47B1, MINK1, LDAH, RAD54L, ANKMY2, TEDC2,
BCL11B, PIK3R2, CAVIN4, GAS2L2, CDC40, TRIM71, MNX1-AS1, CASTOR1, MEIS2, CASP14, NETO2, RNPC3, FGA, LYAR, VLDLR, HACD2, TMEM50A, MUC3A, SLC5A2, BMS1P4, ZNF843, YWHAH-AS1, ANGPT2, PIP5K1P1, KRTAP10-9,
KRT3, WDTC1, GML, SOAT2, LINC00852, PSORS1C2, FLJ36848, MPC2, CEP126, SPANXN2, NPTN, SLC30A4, UBE2D1, DCPH1, PDE8B, LOC729141, TIGD1, PHLDB3, PPP1CA, RTP2, DRAXIN, LOXHD1, FNBP1L, PVT1, WNT10A,
DKKL1, ETNPPL, GJD3, SLC17A9, BBS2, COL1A1, CD8A, S100Z, EYA1, TPT1P13, PEAK1, SCN4B, VSIR, SSR2, SGIP1, G2E3, BCL2L10, SCARB1, LOC100418883, HPD, GGTA1P, LRG1, A4GALT, STRN4, SERTAD4,
PCDH10, CIRSR, CYRIB, COL25A1, GPR45, ROPN1B, H2BC12, CALHM6, SESN3, KLF5, TDRD5, CYP46A1, CRACR2B, FAM30A, GPR63, LOC399815, NKX2-3, OPN4, CCL17, RCSD1, IVL, C1D, TDRD9, MYOG, MAP3K5,
KRTAP10-10, ESR1, CLMB, SLC25A37, PARP10, PUS7, CTF1, ASCL5, RNF113B, DACH1, PRR19, FLACC1, ADAM12, EFNA2, CSHL1, AZU1, COLCA1, GPR149, ALPK1, NDUFB2-AS1, SHANK2-AS3, AGXT, EFR3B, TMC5, FAM120C,
ANKRD45, KHDC1L, C16orf54, GUCY1A2, LRRTM3, BGN, CENPS, CASKIN2, EEIG1, SIRAL1, MTHFD1, RBFOX1, DPY19L3, CFAP96, CLDN12, ZNF592, NRN1L, LRRC7, MLF1, B3GNT2, SLC2A4, NPPB, MYO9A, TMEM151B, LHB,
XRCC6P5, VCY, CNNM1, SH3BGR, FERMT3, TAC1, RUNX1-IT1, LOC100289350, SLC4A1, OSBPL8, GABRA4, FGF4, UBQLN2, MAJIN, FLT4, ANKRD20A7P, C16orf78, KCNIP2, RBBP8NL, HMGCS2, PGAP6, DENND1C, FKRP, LMO7, INCA1,
CYB5R5, HTR1B, EPHA7, C19orf53, CLPS, LRRK2, RAB40B, ADCY9, SPC24, LRRC32, BZW2, KLHL33, GSTM2, PCDHB5, KCTD17, DUSP9, DLGAP3, WIPF3, KRTAP4-12, CDH11, DCANP1, TMEM239, CFAP276, GKN1, PAM16,
TOMM34, PLPPR1, SRGAP1, KLB, CHST5, APOA4, HS3ST5, PLK2, CEBPE, PRDM11, SLC68A1, EIF4E3, MZT1, MROH6, FUT5, TBC1D32, ZFP69, RBM20, SLC10A1, ASCC3, TP73, TPD52L1, CCDC43, CACNA1E, CCDC157,
MTX3, DGAT2, MB, PHKA1, LINC02249, MEF2D, BAHD1, PPP1R3G, DNAI2, NCDN, CISD3, TSGA10IP, ADAMTS14, TRERF1, SPSB4, PTGIR, WFDC3, HTR3A, LHX8, KCNA4, VSIG2, RP1L1, MAN1A1, ATG16L1, ACRV1,
METTL26, FAM187B, GGNBP1, SCGB3A2, LIAT1, CSF3R, C20orf141, SBNO2, ZBTB12, BAAT, ADK, EGR3, OR5T3, GNRH2, DOCK4, PTPRG, BARX1, CHRDL1, LOC100287015, SPACA1, ABHD12B, FBH1, MAMSTR, MYOZ1, ARPC3P3,
PARS2, FFAR1, MLLT3, SLC22A11, MINDY4, WDR86, QRFP, VWA7, LCA5L, ATP6V1E2, OR52R1, VCF1, NCR1, FAM149A, KCNK13, ENHO, ASB4, SH3YL1, PRDM13, SPATA2L, KRTAP4-3, TAMM41, WASF1, EGR1, DLX3,
NCF4, DIO3, HNF1A-AS1, RNF150, ROBO2, ZNF157, PIK3R5, METTL1, IGSF5, FFAR4, PRB3, TMEM150B, TMEM143, PI3, KRTAP13-1, PEAR1, CHST11, FAM9B, ZWILCH, SPATA31G1, CDH6, KRTAP2-3, KISS1, NAIF1, F3,
RSPH6A, MARCHF4, POM121L12, HAAO, GALNT1, TMEM254, FAM25C, TUT1, MSLN, GPD2, RIIAD1, PRR22, ZMIZ1, GPR156, KRT85, ALPG, TPM1, NKX1-2, PPIL6, AMBN, GNG5, TCL1A, CYP2W1, ANKRD34B, SPANXB1,
ARAP2, B3GNT6, ULBP1, CT47A11, NDUFAF8, GDF5, ERN2, LTB, DCT, RACGAP1, MAP1S, HCG9, DNAH2, NOP58, FAM90A1, OR4C15, SMIM30, PIK3AP1, COX8C, OR2M2, HMGB3P30, ARID1B, RDH10, VSIG1, CFAP65,
RANBP3L, BTBD19, AASDHPPT, PHF12, FAM110D, DCC, EXT1, EPCAM, AJAP1, CCDC7, PADI4, TTC28, KDM1B, ADD2, RSAD2, SMARCE1, RPUSD1, TBXT, PDE4C, OXLD1, MAGEB1, LINC02693, INHBC, ZBTB24, OPRK1,
DAW1, BMP6, LRRC15, ARHGAP27, ACTG1P4, LOC728470, SYNPR, FAM78A, GABPA, UBE2O, TPT1P8, ATP8A1, TEKTIP1, KIAA0753, SPATC1L, S1PR2, EPHX3, UCHL3, ST3GAL5, NFRKB, LMTK3, ANKRD19P, HMGXB3, CNR2, OR2A1,
NME3, YJEFN3, CSAG1, GNRHR, TNFAIP8, CGB1, DUSP23, TMEM277P, NTMT2, TBX10, SIX3, CYP2F1, SOX1, PABPC3, OR11H4, LRP12, RPL26L1, SLITRK6, IQSEC2, SPINK7, ALPP, OR6M1, C11orf24, XPNPEP2, GAL3ST3,
TMEM87B, NDUFAF6, RRP1B, LRCH4, TMED6, PLBD1, SSU72P1, PRKCH, WIF1, IPMK, ARTN, LY6G5C, SLC35G5, GREB1, CALML5, GJA10, CLCF1, MCHR2-AS1, DHRS4L1, SLCO1C1, PPY2P, CAPN10, SETD3, ASPDH, TTLL10,
GIMAP1, ACP3, LINC00574, ZBTB7C-AS2, IGFL3, SP3, MECOM, OR13C2, NDOR1, EVC, PTMS, OR52E8, PLAGL1, CMPK2, SLC1A2, TMEM91, HYKK, ZNG1F, NKX2-5, IGKV1D-8, TSC22D1, SMAD7, ANKRD20A11P, NPY1R, UBOX5,
POU3F1, IL33, UROS, OR4D6, ACBD4, NT5E, CPA5, BMP10, CRYBG2, EEF1A1P32, DKFZp434L192, CCL15, CD3E, CCL24, TPRX1, SAXO2, F7, CNMD, CACNA1B, SLC22A7, LACTB, METRN, EDC4, PDCD4-AS1, ROPN1,
ACTR2, CTAGE10P, MDH1B, H1-7, EGR4, SPATA25, ZNF341, CYP17A1, NLRP9, CABIN1, RPRML, C6orf132, GMDS, FHDC1, OTUD6A, RARA, DAP, KLK2, SPATA1, CXCL1, ZDHHC19, CPT1C, TARM1, ZNF542P, ACTBL2,
SLITRK3, NUTM2F, GJA4, NUDT1, FAM162A, DUSP14, MYPOP, FAR2, SLC35G1, PLAC8, MYL2, NACC1, HS3ST3A1, VIM, RGS8, NOTCH2, KLHL2, S1PR4, PTPDC1, FAM204A, LRRN1, PCNX3, CDH24, TTLL2, CXCR5,
GRTP1, NEXN, GBP6, MTNR1A, THOC6, APLF, PLA2G10, WWC1, MSANTD1, ARMH1, TEKTL1, SIX5, PRKCG, OR11A1, KRTAP23-1, OAF, PRCC, MCOLN3, NPAP1, KIF12, B9D1, TMEM255B, MYO1B, NRTN, DCAF4L2,
SLC22A1, GRAMD2A, ELOVL2, PCP4, RPS6KA2, HS6ST3, E2F2, FBXL19, PNPLA5, THSD4, RIPPLY1, LCE1A, PELI1, ALG8, DHH, MPPED2, ICAM4, C1DP3, FGF21, TRPV6, ACTN2, OVGP1, KRTAP6-1, DNMT3A, GPHN,
DKK4, PDLIM7, TAS2R39, ZNF205, FKBP8, NFYC, CD248, LPIN2, RERG, LOC145837, PLEKHN1, LRRC43, CNR1, ACE2, FLJ38576, ECD, KLHL13, IFITM5, AVPR2, SLC6A6, RARB, TBC1D27P, BORA, HCRT, ADAM8,
NDUFA3, FGFR4, TBATA, TANK, TBL1Y, ZNF93, CNTNAP3P2, SBF1P1, ZNF99, ADISSP, HSPH1, SPRR2E, GLMP, AMIGO3, CFAP68, PRKAG2, CFTR, LOC389033, CSAG4, CASP16P, GPR179, OMP, FOXC2, STIM2, PABPC4,
CYP2B6, ASIC1, EVX1, MGC45800, KCNQ4, NYX, ADGRL3, HLF, TAAR8, GSTM4, LCE3A, ZNF710, TSPAN16, PHACTR1, JPH1, DUSP8P1, THY1, XCR1, SLC1A1, C11orf21, FAM90A27P, SLC9A7, DTWD1, CTBP1-DT, OR2W5,
CAMK2B, ZNF737, MYEOV, OR2T34, PCDHB13, PTGDR, RIN1, KDELR3, SLC4A4, BAGE3, MATR3, ERBB4, KCNG3, LOC643387, RNASE13, P2RY14, PFN3, GAD2, GPR158, LINC00957, RHPN2, GABRP, TMEFF1, ANKRD20A8P, ALDH7A1,
EOLA1-DT, SUPT20HL1, FDXACB1, SPEF1, C7orf57, LARP1BP1, KRTAP17-1, RIMS4, ALB, CORO7, CENPK, LRTM2, ADGRV1, TEX101, CST2, LYPD3, LINC00938, FERD3L, IMPA2, LRRC30, HBG2, ZNF771, FBLN2, CT45A6, ASTN2,
SMOC2, CLDN6, RTTN, TRIM40, ZNF473CR, FKBP1A, ZNF883, SLAMF9, ROCK2, IMPG1, OR9Q1, HMGA2, STOM, C9orf152, WFDC12, UCN2, RPS27, MAPKAP1, LINC00475, SYTL5, LTA, SLC12A7, OR10H5, LMBR1, PRB1,
PALLD, VWA5B2, LOC643438, PNMT, OR1I1, LGI1, ZNF516, PCDHGC5, C3orf22, WFS1, H2AC1, BAALC, SHISA9, UQCC5, TNK2, NECAB1, INF2, DLK2, FOXD4, MAGEA2, AQP2, LOC284648, WDR97, ATP5PB, CDRT15P3,
PTPN22, ZNF474, B3GALT1, TBC1D8B, GPR84, RNF32-DT, CRYBB3, BCORP1, NMRAL1, PRM3, ZDHHC8, TNIK, CACFD1, TRIQK, UBR5, PGBDF, MMD, CAV2, CCDC178, GPHA2, C20orf144, GRAMD1C, ADGRG5, MR1, FAM168B,
ZFAND5, PLSCR5, P2RY4, MRO, SNX32, USP37, DARS1, IKBIP, ALDH3A1, ANP32D, TSPAN10, SMARCA2, CLCN1, LCE3E, BSPRY, CENPO, CNKSR2, AKR1B10P1, LOC392145, GPR137B, DHRS3, ATAD3C, CCDC77, FCN3, ITGA1,
CSAG3, EZR, GSG1L, OR8J1, FOXI3, PRR5-ARHGAP8, PRKD1, PDCD1, TMEM175, EXOC3L2, P2RY1, KLF8, AQP4-AS1, NNAT, PP14571, CHRNA1, MOB3B, CNOT12, NOL6, UNC93B5, HBZ, FOXB2, NEUROG1, DEAF1, TRIM15,
LOC401021, OR4F3, UFSP1, DAGLA, EGR2, UMOD, CDK3, SMR3A, C20orf181, GPR31, IFNL3, H3C12, TRARG1, OPA3, DEFB118, GPX5, MMP17, CNGB1, ENG, ARRDC4, CGB2, SEM1, ICAM3, NDUFAF4, DDX10,
ZNF511, DEFB135, ACAD10, LOC393078, LTB4R2, EMX2OS, CEACAM7, TMEM213, LRRTM1, KLHL15, GPR152, RBMY1A1, DDX4, TMEM82, ATP5PDP3, NR2E1, SLC5A10, PA2G4, KRTAP2-4, FASTK, S100A14, OR2T12, H2BC4, ZNF962P, NR5A2,
PCMTD2, GYPC, KRT81, IER3, LCE3C, UBD, TM6SF2, CCDC85B, RWDD3, C6orf15, SEC61B, DCD, PHGR1, CRACR2A, DENND11, KRTAP1-4, DEMA1, LINC02913, SIGIRR, HUNK, DNAJB13, ACTB, LOC390760, CDH4, SYNPO,
NME4, SIX6, RXRG, RAX, SLC16A8, TMSB4XP8, C21orf58, SETP10, ARNT2, TEX44, FCN1, COL6A5, OR3A3, TMEM191B, LOC554207, USP25, GSTM3, PERM1, DYNLT2, ZNF626, TRAF5, TMOD3, KBTBD13, LOC400553, LEF1-AS1,
ISM2, GCLC, POLR1F, DOCK11, TRIM35, GFRAL, AURKB, MMP11, LPIN3, TEAD3, BORCS8-MEF2B, EPHA6, KRT8P45, SYNGAP1, RNF10, NPY4R, WDR38, PTPN13, LINC00470, KLHL25, ZNF733P

Low expression (154):
TM2D2, TMEM267, GNAI3, JKAMP, MORF4L1, UBE2Z, LRRC75B, PACSIN2, AVEN, LSM1, TIMM13, RIOK3, FBXO22, MRPL42, SCPEP1, C9orf72, ZMYM5, CORO1C, CRKL, BTN3A3, DLG5, WDR83, TGOLN2, PRKAR2A, LOC642441,
HSD17B7, IKZF5, ZNF566, LURAP1L, WDR36, GAN, TCEAL3, FLVCR1-DT, HECA, DKFZP586I1420, PRPSAP2, MTRF1L, TRPC4AP, ZNF660, KPNA5, TMEM65, SLC35A3, RNF149, NARS2, PDIA4, C5orf15, CCDC186, SCAPER, RARRES1, KLRG1,
RRP15, PIP4P2, NSFL1C, THG1L, KCTD9, MAP1LC3A, RC3H1, NSD2, PRPS1, SNX14, NRBP1, NOL3, MAGED2, EIF2B4, YWHAQ, MTHFD1L, FLII, CLCN7, HACD1, KCTD9P6, ZFP2, TOR1B, ADSS2, HDAC5, KRT18,
IGF2R, LOC148413, SCRIB, IFFO2, HOOK3, HDAC9, NTAQ1, TMEM237, TUBE1, PDCL, ZNF875, TUBA1A, TEN1, ORC2, GNAI1, MED10, ZNF470, NCOA3, CARD19, RPL13P5, SLC11A2, PAIP2, FAM91A1, WDFY1, ACYP1,
CPEB1, ANAPC10, TXNRD3, SPECC1L, CCT6B, CNPY3, STAT2, ERH, TFB1M, RILPL1, PGBD2, ST8SIA1, JRKL, TUBGCP5, ATF4, DDHD1, DNAJB6, TUBA1B, CRAT, PGD, OTULIN, C19orf47, MRPL38, THRAP3, HINT3,
PIGM, PHB1, TNPO3, GET1, UBE2F, ZNF564, DNAJB2, STAM, BTBD3, MKLN1, AKTIP, WDFY2, DENR, NAGK, C1orf174, MFSD11, PNPT1, AFDN, RUFY2, EIF3A, MMAB, APPL1, THAP6, XYLB, CCDC136,
BET1L, BRF2, TRMU, TIPIN

Set: tail of caudate nucleus, right
